TG(20:2n6/18:2(9Z,12Z)/22:5(4Z,7Z,10Z,13Z,16Z))
Homo sapiens, Harmonizome dataset HMDB Metabolites of Enzymes

Link: http://www.hmdb.ca/metabolites/HMDB53464
Set type: metabolite
Association: protein-metabolite associations by manual literature curation
Measurement: association by literature curation

Genes (34):
APOA1, APOA4, APOA5, APOB, APOC3, APOE, CD36, CEL, CES1, CETP, CPT1A, CPT1B, CPT2, DGAT1, DGAT2, LIPA, LIPC, LIPE, LIPF, LIPG, LPL, MGLL, MOGAT1, MOGAT2, MOGAT3,
MTTP, P4HB, PLB1, PNLIP, PNLIPRP1, PNLIPRP2, PNPLA3, PNPLA4, SLC27A1
